Organism: Homo sapiens
Source: Harmonizome dataset GO Biological Process Annotations 2025
Set type: biological process
Association: gene-biological process associations from curated gene annotations
Measurement: association by literature curation

Genes (15):
AHCTF1, FXR1, NDC1, NUP107, NUP133, NUP153, NUP205, NUP35, NUP54, NUP93, NUP98, RTN4, SEH1L, TMEM170A, TPR

Set: nuclear pore organization
A process that is carried out at the cellular level which results in the assembly, arrangement of constituent parts, or disassembly of the nuclear pore. (Gene Ontology, GO_0006999)
Link: http://amigo.geneontology.org/amigo/term/GO:0006999
